# acetylcholine biosynthetic process

Organism: Gallus gallus
Source: Gene Ontology annotations
Aspect: biological process
Evidence codes: IBA biological aspect of ancestor; IEA electronic annotation

The chemical reactions and pathways resulting in the formation of acetylcholine, the acetic acid ester of the organic base choline.

Genes annotated directly (3):
- CHAT (choline O-acetyltransferase): involved in, IBA
- LOC428094 (high affinity choline transporter 1-like): involved in, IBA
- SLC5A7 (solute carrier family 5 member 7): involved in, IBA; IEA

Identifier: GO:0008292
Synonyms: acetylcholine anabolism; acetylcholine biosynthesis; acetylcholine formation; acetylcholine synthesis
Parent terms: is a acetylcholine metabolic process; is a biosynthetic process
